ESRRA (estrogen related receptor alpha)
Homo sapiens, ChEA3 tissue library, upper GI

Content: genes co-expressed with the factor in samples of this tissue

Co-expressed genes (300):
CAPN15 CLUH HR CEP170B FBXL19 USP35 RP11-314N13.10 C17orf100 NUMA1 SCRIB ABR LRP10 CNOT12 KIFC2 MYH14 TFAP2E THEM6 CDC42BPG ZBTB7B GAS6 DTX2P1 UGT1A9 ARHGEF10L PKD1P1 NUTM2G
MROH1 ANKRD30BL VIPR1 RP11-5A19.5 MYO1D RP11-443P15.2 NOTCH1 ARHGEF16 KIF1C LDHD MST1R LLGL2 TNRC18 UBE2FP1 TRAPPC10 RP11-1212A22.1 BICDL2 FBXW5 RP11-958N24.1 FKBP8 ZNF219 PLCB3 INTS1 TUBAL3 MYO9B
KRT18P57 CDHR1 UGT1A4 SBF1 CLTB TMEM129 OR2A13P DGKQ SNRNP70 PLXNB1 ACSS2 MINK1 MPRIP CDC42BPB PLEKHG6 DAB2IP BCR EPS8L2 TEKTIP1 CTD-2012J19.1 CA7 TMEM238 GAK EPPK1 PCNX3
CDSN AJM1 DHCR24 IKBKGP1 STEAP3 ZZEF1 ZBTB7A PIEZO1 MLEC SBNO2 CKMT1A VPS51 MIB2 ATP2A3 CES2 PKP3 KMT2D PTK6 HNRNPUL2-BSCL2 ADAM15 RP5-1061H20.3 SACK1G PROM2 RP11-141C7.3 GPT
LIMK2 AC129492.1 RP5-1041C10.3 OPLAH CTD-2547E10.3 RNPEPL1 SREBF2 RABL6 TNIP2 TNFRSF14 STUM RP11-208G20.3 TMEM259 CDX1 DADB-127H9.10 KIAA1671 CABIN1 ARHGAP27 AC005838.2 SUN2 NAPRT OMP RP11-80H5.5 NEU4 TJP3
ABCA2 AC024937.4 PLEC NIBAN2 RP11-1007J8.1 ABCA7 TYRO3P ELMO3 RP11-497H16.5 NRSN1 HOXA11 TMEM184A SACK1H DGKZP1 NBEAL2 SLCO4A1 NRARP GRAMD4 SRCAP GCN1 PROB1 TTLL12 TST DYNC1H1 KRT18P31
RP11-823P9.3 KLK4 STK40 RAB19 FCGBP PVRIG2P RAPGEFL1 GPR75-ASB3 TBC1D2 RP11-95J11.1 ANGPTL8 HELZ2 PTPRF AC093162.5 ZNF511-PRAP1 ZFHX3 ADCY6 SOWAHA SHROOM3 GULOP RP11-255H23.5 AC017028.1 EVPL PLA2G4F GJB5
CDC42EP3P1 MAP3K6 NLRX1 RNF186 CCDC87 MYL6BP1 SEMA3F MICAL3 TOM1L2 HCG9P5 SCAP KCNV2 TRPM5 HCG4P3 SPACA4 ZNRF2 RP11-488L18.4 GUSBP8 RP11-77K12.1 NPY4R ACTN4 ACADVL H3-4 CAMTA2 SP8
ZAP70 RNPEP GRN NDOR1 DUSP8P2 STK11 HOXA10 LAD1 GRIN1 RP1-4G17.5 RP11-613E4.4 TRBV29OR9-2 CTC-344H19.6 CCDC71 RP11-43P8.2 NECTIN1 ALDH3A1 RP11-73M18.11 NLRC5 HIRAP1 REPS2 RPTOR CC2D1A DDI1 LRP1
VWF ARHGEF5 LY6D TINAGL1 ANAPC2 PTGES2 MUC4 RP11-451H23.1 AMN ITIH3 HLA-W RXFP4 IGLV5-52 ELOA2 RPS3P2 UGT1A3 CHAD PRB1 AP1B1 EML2 AIFM3 RP11-514P8.6 AHNAK2 ALG1L8P PHB1P5
MARK2P8 DOT1L RP11-382N13.3 MUC2 KCNA6 RP11-697N18.2 AC114812.5 RUSF1 HOXC12 P4HB TOR4A ITGB7 RP11-12J10.3 TMEM61 TTC7A ABCC3 CES3 GSG1L CUL9 RP11-807H22.6 TMEM72 GAL3ST2 RP11-578F21.6 SPTBN5 FURIN
FKBP1AP2 RP11-573M3.3 SDHDP2 GALNT2 NXPE4 RP11-47A17.2 KBTBD4 RP11-434H6.2 DDTP1 MAPKBP1 MAZ NXPE1 TEP1 RP11-172C16.4 SLC27A4 PARP10 SLC6A7 PCK1 H1-4 SSR4P1 OAZ2 ZNF965P FOXE3 URAD PLXNB2
